Organism: Homo sapiens
Source: Enrichr library Enrichr Users Contributed Lists 2020
Set type: gene lists contributed by users
Resource: https://maayanlab.cloud/Enrichr

Genes (124):
SOCS2, CISD2, MIR29A, GRN, GHRH, EIF5A2, RICTOR, MTOR, SQSTM1, NEIL1, MIR17, PRKAR2B, GSK3A, ERCC4, LMNA, BUB1B, NOS3, TOPORS, GHRHR, GDF15, CAV1, PAPPA, PRDX1, RBM38, GHR,
TERT, PPM1D, XRCC6, MGAT5, ATG5, TPP2, PAWR, SLC25A4, HNRNPD, PARP1, ADRA1B, MSRA, AKT1, MSH2, JUND, ADCY5, CTF1, SURF1, EPS8, SERPINE1, PROP1, EEF1E1, PLAU, STUB1, POU1F1,
RAE1, FXN, ZMPSTE24, BUB3, KL, NCOR2, CDK7, IKBKB, RPS6KB1, FN1, ERCC1, EFEMP1, CEBPA, MTBP, IRS2, G6PD, CASP2, CDKN1A, DMD, IGF1R, CDC14B, CEBPB, SIRT7, BAX, IRS1,
CDC14C, FOXM1, CAT, ADRA1A, APOE, PER2, TERF2, BRCA1, SOD3, ATR, HTR1B, FGF23, HTRA2, NFKB1, NUDT1, DGAT1, TOP3B, SHC1, TRPV1, XRCC5, SOD2, MCM2, ERCC2, ARHGAP1, INSR,
XPA, MIF, UCP2, SIRT1, FGF21, GMFB, SLC13A1, PPARG, COL1A1, POLG, HTT, KCNA3, COQ7, IGF1, ATM, MSTN, PTEN, SIRT6, HELLS, CHEK2, CLOCK, PCK1, UBD, GPX4

Gene set: genage all bedoone tekrari
